Organism: Homo sapiens
Source: Human Phenotype Ontology gene annotations

Genes with this phenotype in their diseases (28):
- CST6 (cystatin E/M): ectodermal dysplasia 15, hypohidrotic/hair type (OMIM:618535, 2/2)
- GJB6 (gap junction protein beta 6): Clouston syndrome (OMIM:129500)
- RPL21 (ribosomal protein L21): hypotrichosis 12 (OMIM:615885)
- LIPH (lipase H): Woolly hair (ORPHA:170, frequent)
- GTF2E2 (general transcription factor IIE subunit 2): trichothiodystrophy 6, nonphotosensitive (OMIM:616943)
- ZFX (zinc finger protein X-linked): intellectual developmental disorder, X-linked, syndromic 37 (OMIM:301118, 1/18)
- KRT74 (keratin 74): Woolly hair (ORPHA:170, frequent); autosomal dominant wooly hair (OMIM:194300, 14/14)
- DSG4 (desmoglein 4): Monilethrix (ORPHA:573, very frequent)
- MAP2K1 (mitogen-activated protein kinase kinase 1): cardiofaciocutaneous syndrome 1 (OMIM:115150); Cardiofaciocutaneous syndrome (ORPHA:1340, frequent)
- EDARADD (EDAR associated via death domain): ectodermal dysplasia 10A, hypohidrotic/hair/nail type, autosomal dominant (OMIM:129490)
- KRT83 (keratin 83): Monilethrix (ORPHA:573, very frequent)
- ADAM17 (ADAM metallopeptidase domain 17): hypotrichosis 16 (OMIM:621490)
- KRT71 (keratin 71): Woolly hair (ORPHA:170, frequent)
- RNF113A (ring finger protein 113A): trichothiodystrophy 5, nonphotosensitive (OMIM:300953, 2/2)
- NR2F1 (nuclear receptor subfamily 2 group F member 1): Bosch-Boonstra-Schaaf optic atrophy syndrome (OMIM:615722, 1/6)
- TRPS1 (transcriptional repressor GATA binding 1): trichorhinophalangeal syndrome type I (OMIM:190350)
- TP63 (tumor protein p63): Rapp-Hodgkin syndrome (OMIM:129400, 1/1); EEC syndrome (ORPHA:1896, frequent)
- PPP1CB (protein phosphatase 1 catalytic subunit beta): Noonan syndrome-like disorder with loose anagen hair 2 (OMIM:617506, 6/13)
- IFT122 (intraflagellar transport 122): cranioectodermal dysplasia 1 (OMIM:218330)
- KRT86 (keratin 86): Monilethrix (ORPHA:573, very frequent)
- BRAF (B-Raf proto-oncogene, serine/threonine kinase): cardiofaciocutaneous syndrome 1 (OMIM:115150); Cardiofaciocutaneous syndrome (ORPHA:1340, frequent)
- KRT25 (keratin 25): Woolly hair (ORPHA:170, frequent)
- KRT81 (keratin 81): Monilethrix (ORPHA:573, very frequent); monilethrix 2 (OMIM:621169, 1/1)
- GJA1 (gap junction protein alpha 1): Oculodentodigital dysplasia (ORPHA:2710, frequent); oculodentodigital dysplasia (OMIM:164200)
- MAP2K2 (mitogen-activated protein kinase kinase 2): cardiofaciocutaneous syndrome 1 (OMIM:115150); Cardiofaciocutaneous syndrome (ORPHA:1340, frequent)
- EDAR (ectodysplasin A receptor): ectodermal dysplasia 10A, hypohidrotic/hair/nail type, autosomal dominant (OMIM:129490)
- LPAR6 (lysophosphatidic acid receptor 6): Woolly hair (ORPHA:170, frequent)
- KRAS (KRas proto-oncogene, GTPase): cardiofaciocutaneous syndrome 1 (OMIM:115150); Cardiofaciocutaneous syndrome (ORPHA:1340, frequent)

Further genes annotated to more specific terms (2):
CDSN, LEF1

Phenotype: Slow-growing hair
Hair whose growth is slower than normal.
Identifier: HP:0002217
Synonyms: Delayed hair growth; Poor hair growth; Slow growing hair; Slow rate of hair growth; Slow speed of hair growth
Parent terms: is a Abnormality of hair growth rate
Child terms with annotated genes: Slow-growing scalp hair (4)
